GO term: thyroid hormone binding
Species: Rattus norvegicus
Database: Gene Ontology annotations
Description: Binding to thyroxine (T4) or triiodothyronine (T3), tyrosine-based hormones produced by the thyroid gland.
Identifier: GO:0070324
Parent terms: is a hormone binding
Aspect: molecular function
Evidence codes: IBA biological aspect of ancestor; IDA direct assay; IEA electronic annotation; ISO sequence orthology; ISS sequence or structural similarity

Genes annotated directly (7):
- Crym (crystallin, mu): enables, IBA; ISO
- Ttr (transthyretin): enables, ISO
- Aldh1a3 (aldehyde dehydrogenase 1 family, member A3): enables, ISO
- Ctsh (cathepsin H): enables, ISS; IEA; ISO
- Pkm (pyruvate kinase M1/2): enables, IDA PMID:1883388
- Thrb (thyroid hormone receptor beta): enables, ISS; ISO
- Thra (thyroid hormone receptor alpha): enables, ISS; ISO
